Organism: Homo sapiens
Source: Enrichr library Reactome 2022
Set type: genes taking part in a curated pathway
Resource: https://reactome.org/download-data

Genes (162):
MAP2K6, TICAM1, MAPKAPK2, APOB, S100A8, FGA, FOS, TRAF6, SIGIRR, PPP2R1A, TP53, IKBIP, S100A12, CHUK, CD36, FGB, UBB, CTSB, RBSN, MAPK14, TLR10, DUSP6, IKBKE, PIK3C3, ITGAM,
EEA1, TNIP2, SARM1, MAP2K1, PTPN4, RPS6KA5, IRAK4, PTPN11, GSDMD, TLR3, TAB1, HOXC13, PPP2CB, UNC93B1, SAA2, TIRAP, CNPY3, TLR1, VRK3, IRAK2, TLR7, TANK, NLRX1, GDNF, S100A1,
RPS6KA1, RIPK2, RPS6KA3, GSDME, PPP2R1B, HMGB1, MAPK8, UBE2D3, RPS6KA2, NFKB2, USP18, MAP3K8, MAP3K1, NLRC5, TLR5, RIPK3, DNM3, IRAK3, CTSK, MAP2K3, CTSL, CUL1, APP, TIFA, DNM1,
NKIRAS1, S100A9, BIRC2, TRAF3, NOD1, PELI3, DUSP7, SOCS1, LGMN, LY86, MAPK3, AGER, CTSS, NKIRAS2, TBK1, DNM2, MAPK11, IKBKB, HSP90B1, MAP3K7, S100B, MAPK7, UBE2D1, MEF2C, CD180,
MAP2K7, NDUFA2, LBP, PPP2R5D, USP14, FGG, NFKBIA, MAPK1, UBE2D2, IRAK1, CTSV, IKBKG, MYD88, FADD, TMED7-TICAM2, TLR9, ALPK1, MAPK9, PPP2CA, MAPKAPK3, TAB3, RPS27A, NOD2, FBXW11, PELI1,
RELA, MAP2K4, UBE2V1, CREB1, BIRC3, KCNH8, UBC, DUSP3, DUSP4, MEF2A, RIPK1, SKP1, PELI2, UBA52, TLR4, IRF7, TLR2, NFKBIB, BPI, IRF3, BTRC, TLR6, NFKB1, PIK3R4, ECSIT,
UBE2N, PLCG2, LY96, LRRC14, N4BP1, MAPK10, CASP8, ITGB2, BTK, TLR8, TAB2, JUN

Gene list: Toll-like Receptor Cascades R-HSA-168898
